Gene set: RFC3
Organism: Homo sapiens
Source: Harmonizome dataset MSigDB Cancer Gene Co-expression Modules
Set type: co-expressed gene
Association: gene-gene associations by co-expression of genes across collections of microarray samples
Measurement: gene expression by microarray or RNA-seq
replication factor C (activator 1) 3, 38kDa. The elongation of primed DNA templates by DNA polymerase delta and DNA polymerase epsilon requires the accessory proteins proliferating cell nuclear antigen (PCNA) and replication factor C (RFC). RFC, also named activator 1, is a protein complex consisting of five distinct subunits of 140, 40, 38, 37, and 36 kDa. This gene encodes the 38 kDa subunit. This subunit is essential for the interaction between the 140 kDa subunit and the core complex that consists of the 36, 37, and 40 kDa subunits. Alternatively spliced transcript variants encoding distinct isoforms have been described. [provided by RefSeq, Jul 2008] (NCBI Entrez Gene Database, 5983)
Link: http://www.broadinstitute.org/gsea/msigdb/cards/GNF2_RFC3

Genes (41):
ADSL, ASPM, BIRC5, CCNA2, CDK1, CENPE, CKS1B, CKS2, CTPS1, FANCI, FOXM1, GINS2, H2AZ1, HMMR, ITGB3BP, KIF11, MCM3, MCM4, MCM6, MRPL35, MSH6, NCAPD2, NDC80, PAICS, PCLAF,
PFAS, RAD51AP1, RAN, RANBP1, RFC3, RFC4, RPA3, RRM1, SMC2, SMC4, SNRPD1, SSRP1, SUPT16H, TIMELESS, TOP2A, UBE2C
